# nail-patella syndrome

Organism: Homo sapiens
Source: DISEASES (Jensen lab), knowledge channel; confidence from 1 to 5

A syndrome characterized by nail dysplasia and absent or hypoplastic patellae that has material basis in heterozygous mutation in the LMX1B gene on chromosome 9q33.3.

Genes annotated directly (1):
- LMX1B (LIM homeobox transcription factor 1 beta): confidence 5, MedlinePlus

Identifier: DOID:9467
Synonyms: Fong disease; hereditary onychoostedysplasia; Hereditary Onycho-Osteodysplasia; Hereditary Osteo-Onychodysplasia; iliac horn syndrome; NPS
Parent terms: is a autosomal dominant disease; is a syndrome; is a arthropathy; is a nail disease; is a Multiple Abnormalities
